Set: syt
Species: Homo sapiens
Database: Harmonizome dataset GeneRIF Biological Term Annotations
Set type: biological term
Association: gene-biological term associations from literature-supported statements describing functions of genes
Measurement: association by literature curation

Genes (12):
- SYT7 (synaptotagmin 7)
- SSX2 (SSX family member 2)
- DOC2B (double C2 domain beta)
- SYT1 (synaptotagmin 1)
- SYT10 (synaptotagmin 10)
- DOC2A (double C2 domain alpha)
- SYT2 (synaptotagmin 2)
- SLC9A3 (solute carrier family 9 member A3)
- SSX1 (SSX family member 1)
- SS18 (SS18 subunit of BAF chromatin remodeling complex)
- CLTC (clathrin heavy chain)
- RBM14 (RNA binding motif protein 14)
